Organism: Homo sapiens
Source: Enrichr library Rare Diseases AutoRIF ARCHS4 Predictions
Set type: genes associated with a disease
Resource: https://amp.pharm.mssm.edu/geneshot/

Genes (200):
ABTB1 AC018755.18 ACSL1 ADA2 ADAM8 ADGRE1 ADGRE2 ADGRE5 ADGRG3 ADORA2A ALOX5 AMPD3 AOAH AP5B1 APBB1IP APOBEC3A APOBR AQP9 ARAP1 ARHGAP25 ARHGAP27 ARHGAP30 ARHGAP9 ARRB2 BCL3
BCL6 C3AR1 C5AR1 CASP4 CASP5 CCR1 CCR5 CD300LB CD4 CD53 CD68 CDC42SE1 CEACAM3 CEBPB CFP CHST15 CLEC4E CLEC7A CPPED1 CSF2RB CTSS CXCR1 CXCR2 CYBB CYTH1
CYTH4 DDX60L DHX58 DOCK8 DOK3 DPEP2 EFHD2 EHD1 ELF4 ELL EMILIN2 EVI2B FCER1G FCGR2C FFAR2 FGR FMNL1 FPR1 FPR2 GBP2 GLT1D1 GMIP GPR84 GPSM3 HCK
HCLS1 HELZ2 HK3 HLA-A HLA-B HLA-E HRH2 ICAM1 IFNGR2 IGSF6 IL10RA IL17RA IL6R IRF1 IRF9 ITGAM ITGAX JAML LAPTM5 LCP1 LCP2 LGALS9 LILRA1 LILRA2 LILRA5
LILRA6 LILRB1 LILRB2 LILRB3 LILRB4 LITAF LRRC25 LSP1 LYN MAN2B1 MEFV MNDA MPEG1 MX2 MXD1 MYO1F NADK NAMPT NCF1 NCF1B NCF1C NCF2 NCF4 NFAM1 NFKB1
NFKB2 NINJ1 NOD2 NPL OASL OSCAR P2RY13 PFKFB3 PIK3AP1 PIK3R5 PILRA PLAUR PLBD1 PLCB2 PLEKHO2 PPP1R18 PRKCD PROK2 PTAFR PTPRE RASGRP4 RASSF5 RHOG RIN3 RNF149
RNF19B SBNO2 SECTM1 SELPLG SIGLEC1 SIGLEC14 SIGLEC5 SIGLEC9 SIRPA SIRPB1 SIRPB2 SLC11A1 SLC15A3 SLC43A2 SMAP2 SOD2 SPI1 SQOR STAT6 STK40 STX11 STXBP2 TAP1 TBXAS1 TCIRG1
THEMIS2 TLR1 TLR2 TLR4 TLR6 TLR8 TNFAIP2 TNFRSF10C TNFRSF1B TNIP1 TRAF1 TREM1 TREML4 TRIM25 TYMP TYROBP UNC93B1 VASP VAV1 VNN2 VSIR WAS WIPF1 ZC3H12A ZDHHC18

Gene set: Familial cold autoinflammatory syndrome
